Organism: Caenorhabditis elegans
Source: Gene Ontology annotations
Aspect: biological process
Evidence codes: IEA electronic annotation; IGI genetic interaction; IMP mutant phenotype

Genes annotated directly (6):
- cfz-2 (Frizzled-2): involved in, IGI with mom-5 (results in movement of ALM; happens during embryo development ending in birth or egg hatching) PMID:18622031; IGI with mig-1 (results in movement of ALM; happens during embryo development ending in birth or egg hatching) PMID:18622031; IGI with lin-18 (results in movement of ALM; happens during embryo development ending in birth or egg hatching) PMID:18622031; IEA
- cam-1 (Tyrosine-protein kinase receptor cam-1): involved in, IGI with egl-20, cwn-2 (results in movement of ALM; happens during embryo development ending in birth or egg hatching) PMID:18622031; IGI with cwn-2 (results in movement of ALM; happens during embryo development ending in birth or egg hatching) PMID:18622031; IMP (results in movement of ALM; happens during embryo development ending in birth or egg hatching) PMID:18622031
- lin-18 (Inactive tyrosine-protein kinase RYK): involved in, IMP (results in movement of ALM; happens during embryo development ending in birth or egg hatching) PMID:18622031
- mom-5 (Protein mom-5): involved in, IGI with cfz-2 (results in movement of ALM; happens during embryo development ending in birth or egg hatching) PMID:18622031; IEA
- cwn-2 (Protein Wnt-2): involved in, IGI with egl-20, cam-1 (results in movement of ALM; happens during embryo development ending in birth or egg hatching) PMID:18622031; IGI with cam-1 (results in movement of ALM; happens during embryo development ending in birth or egg hatching) PMID:18622031
- egl-20 (Protein Wnt): involved in, IGI with cam-1, cwn-2 (results in movement of ALM; happens during embryo development ending in birth or egg hatching) PMID:18622031

GO term: sensory neuron migration
The orderly movement of a sensory neuron from one site to another.
Identifier: GO:1904937
Parent terms: is a neuron migration
